Gene set: actin polymerization or depolymerization (GO:0008154)
Species: Caenorhabditis elegans
Database: WormEnrichr library GO Biological Process GeneRIF Predicted zscore
Set type: genes predicted for the term from their co-expression with genes already linked to it

Genes (200):
aat-3, adm-2, afd-1, ajm-1, alg-1, apa-2, atf-2, atf-6, atgp-1, attf-4, B0198.3, B0353.1, blmp-1, bltp-3B, C06B8.7, C08G9.2, C09F5.1, C11E4.6, C34C12.6, cam-1, cbp-1, cdh-1, cdh-3, cdh-5, cdh-9,
ceh-20, ceh-58, cey-1, chd-3, chd-7, chts-1, clc-8, clec-78, cnt-2, coh-1, col-121, col-76, col-99, crb-1, csk-1, cutl-28, D2005.6, daf-19, ddr-2, deb-1, dep-1, dex-1, dgn-1, dhs-27, dip-2,
dlg-1, dnbp-1, dpy-17, dpy-23, dre-1, dyf-7, dys-1, eat-20, ebax-1, egl-27, egl-46, elks-1, ephx-1, etr-1, exc-7, F10G8.8, F11D5.1, F14B4.1, F25F8.1, F26A10.2, F33G12.6, F43B10.1, F46H5.4, F47G4.4, F53B3.5,
fln-2, fmi-1, frm-5.1, ftt-2, gap-2, gck-4, gei-8, gid-2, gldi-9, gogo-1, gpb-1, grdn-1, hbl-1, hlb-1, hmp-1, hsp-3, ifa-3, igcm-1, igcm-3, ina-1, jac-1, jmjd-3.1, K09F5.6, K10C3.4, klc-2,
lam-2, ldb-1, let-526, lgl-1, lin-17, lin-59, lrch-1, lrk-1, madd-2, magi-1, max-1, mbk-2, mel-11, mig-15, mig-38, mig-39, mig-6, miz-1, myrf-2, nab-1, nlr-1, noah-1, noah-2, noca-2, osg-1,
par-1, pat-3, pat-4, peb-1, pkn-1, plx-1, plx-2, ptp-1, ptp-3, ptrn-1, R03H10.2, R09E10.5, rab-11.1, rbc-1, rga-2, rga-9, rgl-1, rho-1, rig-1, rpm-1, rrc-1, rsf-1, sax-3, sdn-1, sec-16A.2,
set-16, set-19, shn-1, slo-1, sma-1, sma-9, smp-1, snf-1, sor-1, spc-1, src-1, sup-12, sup-26, sup-37, syd-2, syg-1, syg-2, T19C4.1, T28D6.4, tag-275, tag-278, ten-1, tln-1, toca-1, toe-4,
tol-1, tsp-14, ttbk-7, ttyh-1, tub-2, unc-33, unc-44, unc-5, unc-53, unc-70, unc-83, unc-84, vab-1, vav-1, W01C8.5, W03G11.4, wdfy-3, Y39G10AR.11, Y64G10A.7, Y75B8A.6, zag-1, zfh-2, zfp-1, ZK287.1, zoo-1
